Set: 15064725-table2
Species: Homo sapiens
Database: Harmonizome dataset GeneSigDB Published Gene Signatures
Study: PMID:15064725
Link: http://genesigdb.org/genesigdb/signaturedetail.jsp?signatureId=15064725-table2
Set type: PubMedID
Association: gene-PubMedID associations by PubMedID of publication reporting gene signature
Measurement: association by data aggregation

Genes (9):
- GJA1 (gap junction protein alpha 1)
- SSBP1 (single stranded DNA binding protein 1)
- ACTA2 (actin alpha 2, smooth muscle)
- WEE1 (WEE1 G2 checkpoint kinase)
- WFDC2 (WAP four-disulfide core domain 2)
- MST1 (macrophage stimulating 1)
- SNRPB (small nuclear ribonucleoprotein polypeptides B and B1)
- PHB1 (prohibitin 1)
- SFTPC (surfactant protein C)
